Organism: Homo sapiens
Source: Harmonizome dataset Pathway Commons Protein-Protein Interactions
Set type: interacting protein
Association: protein-protein associations from low-throughput or high-throughput protein-protein interaction data
Measurement: association by data aggregation

Genes (701):
KANSL1, COPG2, STK24, ANAPC2, KDM1A, INTS12, NCOR2, GATAD2A, DNAJA1, NR2F6, ANAPC1, RTCB, SNRPD3, CLASP1, DYNC1H1, AFG2A, MTA2, AHNAK, ITPK1, RFX5, RBBP7, CDK1, CTNND1, TAF5L, EFTUD2,
SRSF6, SHC1, LMO7, MLH1, UBE2S, SRSF4, PARVA, DPF2, PWP1, LUC7L2, BCAS2, STAG2, HNRNPM, DDX3X, CDK13, XRN2, ETV6, SF3B2, ERCC1, SPEN, MYBBP1A, ANAPC7, PPM1D, WDR5, MACF1,
ERCC6L, NUP153, SMARCAD1, ANXA11, KTI12, SHOC2, EIF4A1, PURA, LDLRAP1, NCAPD2, LRRC1, TPX2, CKAP5, PCBP2, SNUPN, EIF4G2, PRPF6, EIF3H, SEC24C, SF3B1, SNAPC4, EIF3L, BZW1, RIF1, GMPS,
NEDD8, HNRNPD, RACGAP1, SRSF3, PRPF19, DOCK1, THOC2, FIP1L1, POGZ, TRIP13, RBBP4, MAP2K3, SUPV3L1, WDR33, RBM39, EXOC5, THAP1, TUBGCP4, EPS8L2, BLM, DCTN2, POLD1, CCT2, RANBP2, DNAJC13,
PFKM, CNOT3, NUP37, IPO7, CTTN, POLR3D, NIBAN2, RBMX, MORF4L1, FAF1, SEPTIN7, POLR3E, SRRM2, CHD4, PABPN1, LRRC47, SUGT1, NF1, ARFIP1, VPS36, ORC2, SPTAN1, COPS3, HNRNPH1, LAS1L,
HNRNPA1, ARF5, ELF2, RFC2, EIF2B4, TRRAP, MORF4L2, SMN2, RBBP5, DHX9, DDB1, ZC3HC1, CCT5, SYNCRIP, HNRNPC, SMC3, STAT3, UBL4A, NIPBL, PTBP3, TUBB1, TAF12, FEN1, EIF3I, ILK,
CHEK1, TUBG1, AURKA, CAND1, EXOSC6, GEMIN4, AP1B1, GCN1, GAPDH, ILF3, PSMC6, EXOC2, SMC4, TIAL1, SNRNP70, SYMPK, NCAPG, DDX17, ERAL1, FHOD1, DDX21, CCT3, PRCC, SEC23B, SMARCA5,
CAPZA1, HDLBP, RUVBL2, KIF11, CAPG, U2SURP, SNRPA, SSUH2, WIZ, CSE1L, MAP2K7, CPSF2, BCLAF1, NBN, ATR, UPF1, CPSF3, EEF1A1, ELAVL1, SNRPE, IPO5, TUBGCP2, GATAD2B, PUM1, SF3A1,
TNPO1, RPS3, TNFAIP2, DDX23, RBM15, PELP1, SRSF11, ETF1, DIAPH3, BUB1, GSDME, CDC23, COPB2, USP24, KHDRBS1, SMARCC1, ARCN1, DNM1L, HSP90B1, G3BP2, SRSF7, KPNB1, HIRA, TBL1XR1, HBS1L,
HNRNPAB, DYNC1LI1, RPL23A, NR2C2, NELFB, HTATSF1, PCNT, IK, EHD1, COPS5, UBC, HELLS, SMCHD1, PSMC3, HSPA6, HSPA5, TLN2, NDC80, NUDT21, TRIP12, ACIN1, OLA1, TMOD3, ARAP1, GTF3C1,
DDX19A, CDC5L, NONO, EIF2S2, RPL19, FERMT1, SNRNP200, CLINT1, MAD1L1, SND1, PARVB, PDCD6IP, SNRNP40, HSPB1, DSP, HSPA12A, PTBP1, TWF1, RPL22, HSPD1, PABPC1, TANC2, NUP107, PDLIM7, SRP54,
NAT10, MVP, SF3B3, UBE2Q1, VPS33A, PSMC2, PARP4, RPS6KB2, GTPBP1, EIF2S3, FUS, RPL4, HDAC2, MARK2, CCNT1, BZW2, SEC31B, GNAS, EWSR1, SNW1, SRP68, PCBP1, RFX1, RPL36, ACTL6A,
POLR1C, COPA, AP3B1, CDC27, AKAP8, RNF2, YBX3, MED4, BUB1B, SCYL2, PSMC5, RAD18, YY1, RANGAP1, SUMO1, LRWD1, HAUS7, SREK1, CUL1, KMT2D, CLP1, TTK, VPS51, CTNNA1, HSP90AB1,
PTBP2, SNRPB2, UNC45A, ATRX, SHROOM3, PPP2R1A, RAVER1, AFG2B, TUBB, RNF17, TUBB4B, SRSF5, GNB3, PIK3R4, ORC3, YWHAE, RPL7A, RPS25, FANCD2, BRD7, EIF2S1, DIDO1, RFC3, DOCK2, SETX,
AURKB, WAPL, ACTR1A, ENAH, MATR3, PUM2, HNRNPK, RBM10, DDX1, DDX39A, HNRNPA3, TUBA1C, DDX47, PSMD3, BTAF1, SRSF2, TSG101, MYO15B, HNRNPA2B1, EIF3G, PPP1CA, NSF, PICALM, ABCF1, CHD3,
CPNE3, ROCK2, NUP155, XPO5, LRRC40, CPSF7, MED12L, HNRNPA0, SF3A2, PAK1, RUVBL1, UBE2M, DOCK8, SNRPA1, CDK12, PARP1, PKP3, YTHDC2, DDX6, SPTBN1, ANXA7, DRG1, RBM45, COPB1, CHERP,
SF3B4, USP39, MBD3, UBE2N, NELFCD, SNX2, SFPQ, DYNC1LI2, MED12, SMARCC2, PFKP, BABAM1, MSH6, LIMS1, EIF3E, CHD1L, PAK4, RNF32-DT, CDK3, CCT4, SIN3A, DDX42, INTS13, PNN, GTF2I,
CCNB1, ARID1A, GSPT1, GTF3C5, MED16, CNOT12, RALY, RPL12, BRD8, MAGEE2, SMARCA2, PRKDC, TUFM, DMAP1, CPSF1, DDX39B, SMARCD1, ARF4, PSMD13, PHGDH, PRPF8, SNRPD1, YLPM1, SF3A3, TAF9,
COPG1, CCT7, BRIX1, EEFSEC, ECT2, DDX46, CCT8, RING1, TUBGCP3, RPS18, XRCC6, RFC4, XPO6, PPP2R1B, INTS1, EIF4A2, ZBTB7C, RPL13, PSMD2, BID, VPS33B, UCHL5, ARHGEF1, IQGAP1, GTF3C4,
SCAF8, EIF5B, TMPO, PSMD1, SART1, SEPTIN9, BUB3, SEC23A, PSMD12, OXSR1, CDKN2AIP, EIF2D, EIF3B, EIF4A3, KIF27, RPS19, PCF11, TRIM21, NFKB2, PSMC1, SMARCB1, HUWE1, SFI1, RCOR1, UBA5,
CNOT10, TARDBP, MPP2, CCT6A, PELO, MDN1, POLR2A, DHX8, RPL24, STAG1, ANLN, SUPT16H, SQSTM1, NRG1, LMNA, PPFIA1, USO1, PUF60, VIM, PRPF3, TLN1, FYTTD1, NCOR1, LENG9, SEH1L,
HLTF, RAE1, RFC5, IPO9, ZNF638, THRAP3, FASN, NCAPH, KIF2C, HSPA8, INTS3, API5, POLE, BRD2, ZNF326, TAOK1, HNRNPF, NUP93, DDX41, DTYMK, KIF21A, RNF130, MTA3, THOC1, TUBB3,
MTREX, CDC20, WDR18, ABCF3, NR2F2, TAF15, CNOT1, RBM7, AQR, RAD50, ATM, EXOC3, PRKAG1, GNA14, PSMD11, UBN1, HNRNPU, GTPBP4, RIOK1, PBRM1, PSMC4, GOLGB1, STAB1, DIAPH1, SENP3,
METTL13, RPLP0, RPS14, RXRB, KPNA1, DOCK5, CDC73, SRP72, CDC16, SRP19, RBM17, RPS6KA4, USP10, BAZ1A, NOLC1, PLRG1, CSK, HDAC1, PAXIP1, MYH9, TUBA4A, RPL3, DHX15, UMPS, NPM1,
NUDC, MELK, GTF3C2, EPPK1, U2AF1, CHD7, EXOC4, TRUB1, ADNP, EXOC1, PLK1, VRK1, ACTB, NFIC, DNM2, ACTR2, NUCLEOLIN, PKN2, PRP4K, EXOSC10, DDX19B, RPL31, SMC1A, MLKL, RAD21,
RBM14, MAGED2, TPR, GPS2, SNX12, CSTF3, DCTN1, USP48, BCL7C, SRSF1, POLR2E, UPF2, EPB41L3, TUBA3E, FANCI, MSH2, CHD8, HIC2, EHD4, CDK9, RBM4, U2AF2, DDX5, TCP1, ILF2,
NUF2, VASP, SCRIB, ELP1, ARHGEF2, HSP90AA1, APBB1IP, SRRM1, PLEC, PSTPIP2, KIF4A, MAP2K2, GULP1, CARD10, GEMIN6, SMC2, MAP2K4, MRE11, FUBP1, GTF3C3, RPL8, ARFGEF2, WRNIP1, EDC4, KPNA2,
YEATS4, CWC15, SMARCE1, TOX4, EBNA1BP2, NACC1, UBD, KNL1, HNRNPR, ARGLU1, EXOC7, TRAP1, TRMT1L, PRPF40A, INTS6, BRD4, CPSF4, COPS6, KIFBP, RPS13, DEPDC7, EHMT1, TRIM28, MAP7, INTS8,
HIP1R

Set: NSUN5
NOP2/Sun domain family, member 5. This gene encodes a member of an evolutionarily conserved family of proteins that may function as methyltransferases. This gene is located in a larger region of chromosome 7 that is deleted in Williams-Beuren syndrome, a multisystem developmental disorder. There are two pseudogenes for this gene located in the same region of chromosome 7. Alternative splicing results in multiple transcript variants encoding different isoforms. [provided by RefSeq, Jul 2013] (NCBI Entrez Gene Database, 55695)
Link: http://www.ncbi.nlm.nih.gov/gene/55695
